THO complex
Drosophila melanogaster, Gene Ontology annotations

The THO complex is a nuclear complex that is required for transcription elongation through genes containing tandemly repeated DNA sequences. The THO complex is also part of the TREX (TRanscription EXport) complex that is involved in coupling transcription to export of mRNAs to the cytoplasm. In S. cerevisiae, it is composed of four subunits: Hpr1p, Tho2p, Thp1p, and Mft1p, while the human complex is composed of 7 subunits.

Identifier: GO:0000347
Parent terms: is a nuclear protein-containing complex
Child terms with annotated genes: THO complex part of transcription export complex (5)
Aspect: cellular component
Evidence codes: IBA biological aspect of ancestor; IDA direct assay; IEA electronic annotation

Genes annotated directly (5):
- Hpr1 (Hpr1): part of, IDA PMID:15133499
- tho2 (tho2): part of, IDA PMID:15133499; IEA
- thoc5 (thoc5): part of, IDA PMID:15133499
- thoc6 (thoc6): part of, IDA PMID:15133499; IBA
- thoc7 (thoc7): part of, IDA PMID:15133499

Further genes annotated to more specific terms (1):
- tex (tex)
